Organism: Candida albicans SC5314
Source: Gene Ontology annotations
Aspect: cellular component
Evidence codes: IBA biological aspect of ancestor

Genes annotated directly (1):
- MMS2: part of, IBA

Further genes annotated to more specific terms (2):
BRE1, RAD6

GO term: ubiquitin conjugating enzyme complex
Any complex that possesses ubiquitin conjugating enzyme activity.
Identifier: GO:0031371
Parent terms: is a intracellular protein-containing complex; is a transferase complex
Child terms with annotated genes: HULC complex (2)
